# mitotic actomyosin contractile ring, proximal layer

Organism: Saccharomyces cerevisiae S288C
Source: Gene Ontology annotations
Aspect: cellular component
Evidence codes: IBA biological aspect of ancestor

The region of the mitotic actomyosin ring adjacent to the plasma membrane where membrane bound scaffolds are located.

Genes annotated directly (1):
- HOF1 (formin-binding protein HOF1): is active in, IBA

Identifier: GO:0120104
Synonyms: actomyosin contractile ring, proximal layer
Parent terms: is a cellular anatomical structure; part of mitotic actomyosin contractile ring
